# CTSV

Organism: Homo sapiens
Source: miEAA, NPInter mature

microRNAs (3):
- hsa-miR-143-3p
- hsa-miR-4770
- hsa-miR-6088
